GO term: H2A-H2B histone complex chaperone activity
Species: Schizosaccharomyces pombe
Database: Gene Ontology annotations
Description: A histone chaperone that carries a H2A-H2B histone complex.
Identifier: GO:0000511
Synonyms: H2A-H2B histone carrier activity
Parent terms: is a histone chaperone activity
Aspect: molecular function
Evidence codes: EXP inferred from experiment; IBA biological aspect of ancestor; IC inferred by curator; ISO sequence orthology; ISS sequence or structural similarity; NAS non-traceable author statement; TAS traceable author statement

Genes annotated directly (6):
- pob3 (histone H2A-H2B chaperone, FACT complex subunit Pob3): contributes to, EXP PMID:31837996 | enables, IC (part of transcription elongation-coupled chromatin remodeling); EXP (part of constitutive heterochromatin formation) PMID:34731638
- chz1 (histone chaperone Chz1): enables, NAS
- spt6 (transcription elongation factor Spt6): enables, ISO PMID:40972526
- nap2 (nucleosome assembly protein Nap2): enables, ISS
- spt16 (histone H2A-H2B chaperone, FACT complex subunit Spt16): contributes to, EXP PMID:31837996; IBA | enables, IC (part of transcription elongation-coupled chromatin remodeling); EXP (part of constitutive heterochromatin formation) PMID:34731638
- nap1 (histone H2A-H2B chaperone Nap1): enables, TAS (part of transcription elongation-coupled chromatin remodeling) PMID:28053344; ISS
